PFOCR Pathways 2023
Organism: Homo sapiens
Source: Enrichr
Each entry lists genes read from a pathway figure of a published paper.

ARNT, AHRR, AHR, CCL1, RELB (PMC5621755 F2)
EGF, ADAM17, ERBB4, NRG3, BACE1 (PMC5622153 F2)
EGF, ERBB4, NRG1, NRG3, BACE1 (PMC5622153 F3)
SMAD3, SMAD2, SMAD4, SMAD7, SMAD6 (PMC5622294 F10)
GSK3B, IRS1, PTEN, PDK1, HK1, IGF1R, HK2 (PMC5622528 F9)
SP1, HDAC1, CITED2, MYC, E2F3, TGFA, TGFBR1, EGFR (PMC3504715 F8)
SRC, CASP8, PLCG1, MTOR, EGFR (PMC5623854 F2)
MAVS, XBP1, IRF3, NOD1, NOD2, TRAF2 (PMC5624830 F3)
SMAD3, SRC, STAT3, FYN, EGFR, HCK (PMC5625110 F1)
MAVS, TRAF5, TBK1, TRAF6, IRF3, TRADD, TRAF3, TRAF2 (PMC5625838 F2a)
IRS1, NPRL2, NPRL3, TSC2, TSC1, DEPDC5 (PMC5626732 F8)
ABCA1, CCL19-PS1, GM21104, GM2564, GM12407, CCR7, CCL19, CD36 (PMC3429058 F1)
JAG1, CDH2, ILK, LRP6, NF2, LRP5, CRIM1 (PMC5627649 F5)
SMAD3, SMAD2, SMAD4, BAMBI, IFNG, FST, LTBP1, NODAL (PMC5627884 F9)
CCL20, TRAF6, NLRC4, TLR5, TLR4 (PMC5628280 F1)
TLR2, MYD88, LTA, TLR4, TLR3 (PMC2234385 F10)
IGFBP2, DDR1, IGFBP6, CAV1, MTOR (PMC5629070 F6)
SOX2, CASR, CDH1, WNT5A, ROR2, NANOG (PMC6158479 F2)
FAT1, FAT2, FAT3, FAT4, GLA (PMC5629314 F2)
PSMB8, STAT1, IFNGR1, IFNGR2, CIITA (PMC3157228 F7)
SMAD3, TF, EGF, SMAD4, TRF, TGFA, TNF (PMC5630004 F1)
IL5, LYN, IL5RA, MBP, JAK2 (PMC5630306 F7)
GSK3B, SHH, SUFU, GLI2, GLI1, GLI3 (PMC5630446 F2)
SNAP25, CHRNA1, RYR1, CHAT, CACNB1 (PMC6417856 F10)
CD86, APC, IRF4, CD80, CD28, GATA3, BATF (PMC5632571 F1)
ZEB1, FRMD6, MMP1, TWIST1, MMP9, MMP1A, LAT (PMC5633884 F7)
ABCG8, ABCB4, ABCB11, ABCG5, LDLR (PMC4701041 F7)
SMAD3, PLN, SMAD2, SMAD4, SUMO1, MST1 (PMC5635727 F3)
ARHGEF11, RHOA, CXCL12, ROCK1, ROCK2, CXCR4, CASP3 (PMC3942330 F3)
TRAF6, ATM, TAB3, TAB2, TAB1 (PMC5636987 F6)
RALBP1, EGF, HSF1, MYC, MTOR, CDC42, MDM2 (PMC5638116 F3)
GLDC, MTHFD2, PSAT1, MTHFD2L, SHMT1 (PMC5638134 F6)
SMAD3, SMAD2, SMAD4, STAT3, JAK3, SMAD7 (PMC5638182 F2)
SOX4, SOX2, ID1, SMAD1, BCL2, NANOG, HES1 (PMC5640840 F8)
BCR, SYK, BAD, PTEN, TSC2, TLR4 (PMC8105803 F7)
SMAD3, EGR1, RELA, SP1, SMAD4, MYC, FOS, VEGFA (PMC5641207 F1)
LASP1, APC, LRP6, LRP5, S100A4, MTOR (PMC5641208 F1)
ERBB2, ERBB3, VHL, GRB2, PDK1, MTOR, EGFR (PMC5642500 F7)
AR, EGF, KLK4, BRAF, KRAS, FOXO3, PBX1 (PMC5642638 F2)
LATS2, YAP1, LATS1, TAFAZZIN, MST1, PTPN14, AMOT, SAV1 (PMC5642988 F1)
